GO term: prenyltransferase activity
Species: Xenopus tropicalis
Database: Gene Ontology annotations
Description: Catalysis of the transfer of a prenyl group from one compound (donor) to another (acceptor).
Identifier: GO:0004659
Parent terms: is a transferase activity, transferring alkyl or aryl (other than methyl) groups
Child terms with annotated genes: protein prenyltransferase activity (6); 4-hydroxybenzoate polyprenyltransferase activity (2); protoheme IX farnesyltransferase activity (1); squalene synthase [NAD(P)H] activity (1); prenyl diphosphate synthase activity (6); menadiol geranylgeranyltransferase activity (1)
Aspect: molecular function
Evidence codes: IBA biological aspect of ancestor; IEA electronic annotation; ISS sequence or structural similarity

Genes annotated directly (3):
- pdss2 (decaprenyl diphosphate synthase subunit 2): enables, IEA; IBA
- pdss1 (decaprenyl diphosphate synthase subunit 1): enables, IEA; IBA
- ubiad1 (UbiA prenyltransferase domain containing 1): enables, IEA; ISS; IBA

Genes annotated directly: enables, IEA (5):
fntb, fdps, cox10, ggps1, coq2

Further genes annotated to more specific terms (8):
- dhdds (dehydrodolichyl diphosphate synthase subunit)
- ptar1 (protein prenyltransferase alpha subunit repeat containing 1)
- pggt1b (protein geranylgeranyltransferase type I, beta subunit)
- rabggta (Rab geranylgeranyltransferase subunit alpha)
- fdft1 (farnesyl-diphosphate farnesyltransferase 1)
- nus1 (NUS1, dehydrodolichyl diphosphate synthase subunit)
- rabggtb (Rab geranylgeranyltransferase subunit beta)
- fnta (farnesyltransferase, CAAX box, subunit alpha)
